# Inh L1-2 PVALB CDK20, allen brain

Organism: Homo sapiens
Source: Human Reference Atlas ASCT+B tables
Organ: allen brain
References: Bakken, Trygve E et al. 2021. “Comparative Cellular Analysis of Motor Cortex in Human, Marmoset and Mouse.” Nature 598 (7879): 111–19. https://doi.org/10.1038/s41586-021-03465-8.; https://doi.org/10.1038/s41586-021-03465-8

Gene markers (3):
ADAMTS12 SYT10 TMEM132C

Located in: Primary motor cortex
